Organism: Homo sapiens
Source: Human Phenotype Ontology gene annotations

Genes with this phenotype in their diseases (2):
- NPR3 (natriuretic peptide receptor 3): Boudin-Mortier syndrome (OMIM:619543, 1/4)
- TNXB (tenascin XB): Classical-like Ehlers-Danlos syndrome type 1 (ORPHA:230839, occasional)

Phenotype: Mallet finger
Mallet finger refers to a condition in which the end joint of a finger bends but will not straighten by itself. In this situation, the joint can be pushed straight but will not hold that position on its own.
Identifier: HP:0030771
Parent terms: is a Abnormal finger morphology
